Organism: Homo sapiens
Source: Harmonizome dataset TISSUES Experimental Tissue Protein Expression Evidence Scores
Set type: tissue
Association: protein-tissue associations by integrating evidence from experimental studies
Measurement: association by data aggregation

Genes (70):
- EEF1A1 (eukaryotic translation elongation factor 1 alpha 1)
- PTH (parathyroid hormone)
- B2M (beta-2-microglobulin)
- TOMM20 (translocase of outer mitochondrial membrane 20)
- RPL23A (ribosomal protein L23a)
- NPM1 (nucleophosmin 1)
- FUS (FUS DNA/RNA binding protein)
- ID2 (inhibitor of DNA binding 2)
- APLP2 (amyloid beta precursor like protein 2)
- CHAMP1 (chromosome alignment maintaining phosphoprotein 1)
- AKR1C3 (aldo-keto reductase family 1 member C3)
- GCDH (glutaryl-CoA dehydrogenase)
- C1GALT1 (core 1 synthase, glycoprotein-N-acetylgalactosamine 3-beta-galactosyltransferase 1)
- RAMAC (RNA guanine-7 methyltransferase activating subunit)
- MDH1 (malate dehydrogenase 1)
- PDZD9 (PDZ domain containing 9)
- VDR (vitamin D receptor)
- RCAN1 (regulator of calcineurin 1)
- CHGA (chromogranin A)
- HEXIM1 (HEXIM P-TEFb complex subunit 1)
- RPL13A (ribosomal protein L13a)
- PCCB (propionyl-CoA carboxylase subunit beta)
- TPT1 (tumor protein, translationally-controlled 1)
- QRICH1 (glutamine rich 1)
- SERBP1 (SERPINE1 mRNA binding protein 1)
- AKAP1 (A-kinase anchoring protein 1)
- HNRNPA2B1 (heterogeneous nuclear ribonucleoprotein A2/B1)
- SF3A1 (splicing factor 3a subunit 1)
- RPL10 (ribosomal protein L10)
- RPL15 (ribosomal protein L15)
- CDK9 (cyclin dependent kinase 9)
- TENT4A (terminal nucleotidyltransferase 4A)
- NUCLEOLIN (nucleolin multifunctional protein)
- GTF2I (general transcription factor IIi)
- PSMA6 (proteasome 20S subunit alpha 6)
- TRAP1 (TNF receptor associated protein 1)
- ALYREF (Aly/REF export factor)
- SCAF8 (SR-related CTD associated factor 8)
- PPP1R8 (protein phosphatase 1 regulatory subunit 8)
- PECR (peroxisomal trans-2-enoyl-CoA reductase)
- ZC3H18 (zinc finger CCCH-type containing 18)
- HDAC2 (histone deacetylase 2)
- HNRNPC (heterogeneous nuclear ribonucleoprotein C)
- HNRNPM (heterogeneous nuclear ribonucleoprotein M)
- HNRNPK (heterogeneous nuclear ribonucleoprotein K)
- TMSB4X (thymosin beta 4 X-linked)
- RPS20 (ribosomal protein S20)
- DNPEP (aspartyl aminopeptidase)
- COPS5 (COP9 signalosome subunit 5)
- UBTF (upstream binding transcription factor)
- GOLGB1 (golgin B1)
- HNRNPL (heterogeneous nuclear ribonucleoprotein L)
- SERF2 (small EDRK-rich factor 2)
- H3-3A (H3.3 histone A)
- LMNA (lamin A/C)
- ANXA2 (annexin A2)
- SLC3A2 (solute carrier family 3 member 2)
- MDM2 (MDM2 proto-oncogene)
- PVALB (parvalbumin)
- CD109 (CD109 molecule)
- LPL (lipoprotein lipase)
- RAB7A (RAB7A, member RAS oncogene family)
- RBM8A (RNA binding motif protein 8A)
- MMUT (methylmalonyl-CoA mutase)
- SLC7A2 (solute carrier family 7 member 2)
- ARFGEF2 (ARF guanine nucleotide exchange factor 2)
- CMTM2 (CKLF like MARVEL transmembrane domain containing 2)
- ME2 (malic enzyme 2)
- MRPS22 (mitochondrial ribosomal protein S22)
- BACC1 (BPTF associated chromatin complex component 1)

Gene list: parathyroid gland
Any of usually four small endocrine glands that are adjacent to or embedded in the thyroid gland and produce parathyroid hormone. (BRENDA Tissue and Enzyme Source Ontology, BTO_0000997)
